GO term: norepinephrine uptake
Species: Danio rerio
Database: Gene Ontology annotations
Description: The directed movement of norepinephrine into a cell, typically presynaptic neurons or glial cells. Norepinephrine (3,4-dihydroxyphenyl-2-aminoethanol) is a hormone secreted by the adrenal medulla and a neurotransmitter in the sympathetic peripheral nervous system and in some tracts of the CNS. It is also the biosynthetic precursor of epinephrine.
Identifier: GO:0051620
Synonyms: levarterenol reuptake; levarterenol uptake; noradrenaline reuptake; noradrenaline uptake; norepinephrine import; norepinephrine reuptake
Parent terms: is a catecholamine uptake
Aspect: biological process
Evidence codes: IEA electronic annotation

Genes annotated directly (2):
- slc6a2 (solute carrier family 6 member 2): involved in, IEA
- slc29a4a (solute carrier family 29 member 4a): involved in, IEA
